protein metabolic process (GO:0019538)
Homo sapiens, miEAA, GO Annotations indirect mature

microRNAs (201):
hsa-miR-526b-5p, hsa-miR-3616-3p, hsa-miR-20a-5p, hsa-miR-6826-3p, hsa-miR-122-5p, hsa-miR-3612, hsa-miR-222-3p, hsa-miR-4755-5p, hsa-miR-129-2-3p, hsa-let-7b-5p, hsa-miR-6499-3p, hsa-miR-29b-2-5p, hsa-miR-4251, hsa-miR-6840-3p, hsa-miR-665, hsa-miR-7-5p, hsa-miR-6791-3p, hsa-miR-670-3p, hsa-miR-5590-3p, hsa-miR-657, hsa-miR-4329, hsa-miR-6750-3p, hsa-miR-3928-3p, hsa-miR-5579-3p, hsa-miR-29a-3p,
hsa-miR-7151-3p, hsa-miR-6735-5p, hsa-miR-215-5p, hsa-miR-6761-5p, hsa-miR-5004-5p, hsa-miR-4328, hsa-miR-106b-5p, hsa-miR-4303, hsa-miR-6734-3p, hsa-miR-6875-3p, hsa-miR-34a-5p, hsa-miR-4269, hsa-miR-214-5p, hsa-miR-3934-5p, hsa-miR-92a-3p, hsa-miR-500b-3p, hsa-miR-4691-5p, hsa-miR-6715b-5p, hsa-miR-17-5p, hsa-miR-223-3p, hsa-miR-6507-3p, hsa-miR-487a-3p, hsa-miR-2467-3p, hsa-miR-409-5p, hsa-miR-4632-5p,
hsa-miR-6811-3p, hsa-miR-24-3p, hsa-miR-27a-3p, hsa-miR-6749-3p, hsa-miR-2278, hsa-miR-3941, hsa-miR-519d-3p, hsa-miR-8485, hsa-miR-4770, hsa-miR-5693, hsa-miR-495-5p, hsa-miR-5694, hsa-miR-21-5p, hsa-miR-192-5p, hsa-miR-6877-5p, hsa-miR-9-5p, hsa-miR-6847-3p, hsa-miR-764, hsa-miR-526b-3p, hsa-miR-938, hsa-miR-578, hsa-miR-3915, hsa-miR-141-3p, hsa-miR-4258, hsa-miR-6511a-5p,
hsa-miR-329-3p, hsa-miR-154-3p, hsa-miR-5186, hsa-miR-221-3p, hsa-miR-6879-5p, hsa-miR-486-5p, hsa-miR-583, hsa-miR-29b-3p, hsa-miR-6784-3p, hsa-miR-939-5p, hsa-miR-4436b-3p, hsa-miR-1279, hsa-miR-541-5p, hsa-miR-491-5p, hsa-miR-6515-3p, hsa-miR-4252, hsa-miR-298, hsa-miR-627-3p, hsa-miR-3681-3p, hsa-miR-214-3p, hsa-miR-4778-3p, hsa-miR-339-5p, hsa-miR-4645-5p, hsa-miR-6514-3p, hsa-miR-5006-3p,
hsa-miR-7843-3p, hsa-miR-190a-3p, hsa-miR-26b-5p, hsa-miR-4762-3p, hsa-miR-4699-3p, hsa-miR-6089, hsa-miR-5002-5p, hsa-miR-4755-3p, hsa-miR-3179, hsa-miR-127-5p, hsa-miR-6881-3p, hsa-miR-7843-5p, hsa-miR-767-5p, hsa-miR-362-3p, hsa-miR-4635, hsa-miR-6892-3p, hsa-miR-4695-5p, hsa-miR-5004-3p, hsa-miR-1294, hsa-miR-142-5p, hsa-miR-6876-5p, hsa-miR-524-5p, hsa-miR-455-3p, hsa-miR-544a, hsa-miR-6731-5p,
hsa-miR-125b-5p, hsa-miR-181a-5p, hsa-miR-1238-3p, hsa-miR-3665, hsa-miR-93-5p, hsa-miR-1827, hsa-miR-4476, hsa-miR-6792-3p, hsa-miR-130b-5p, hsa-miR-451a, hsa-miR-4265, hsa-miR-4446-5p, hsa-miR-1910-3p, hsa-miR-302a-5p, hsa-miR-7977, hsa-miR-27b-3p, hsa-miR-552-3p, hsa-miR-6829-3p, hsa-miR-6781-5p, hsa-miR-4687-5p, hsa-miR-203a-3p, hsa-miR-194-3p, hsa-miR-8085, hsa-miR-5006-5p, hsa-miR-4322,
hsa-miR-4789-3p, hsa-miR-6499-5p, hsa-miR-6862-3p, hsa-miR-6756-3p, hsa-miR-4284, hsa-miR-202-3p, hsa-miR-452-5p, hsa-miR-128-3p, hsa-miR-203a-5p, hsa-miR-6721-5p, hsa-miR-218-5p, hsa-miR-5193, hsa-miR-4708-5p, hsa-miR-143-3p, hsa-miR-5011-5p, hsa-miR-708-5p, hsa-miR-937-5p, hsa-miR-130b-3p, hsa-let-7c-5p, hsa-miR-4673, hsa-miR-6501-3p, hsa-miR-216a-3p, hsa-miR-6849-3p, hsa-miR-877-3p, hsa-miR-5088-3p,
hsa-miR-132-3p, hsa-miR-6516-5p, hsa-miR-124-3p, hsa-miR-3175, hsa-miR-6088, hsa-miR-650, hsa-miR-129-1-3p, hsa-miR-513a-5p, hsa-let-7a-5p, hsa-miR-5008-5p, hsa-miR-520g-3p, hsa-miR-490-3p, hsa-miR-338-3p, hsa-miR-92b-3p, hsa-miR-603, hsa-miR-3127-3p, hsa-miR-335-5p, hsa-miR-145-5p, hsa-miR-6883-3p, hsa-miR-125a-3p, hsa-miR-4296, hsa-miR-4316, hsa-miR-3202, hsa-miR-5702, hsa-miR-4789-5p,
hsa-miR-29c-3p
